# meiotic attachment of telomere to nuclear envelope

Organism: Danio rerio
Source: Gene Ontology annotations
Aspect: biological process
Evidence codes: IBA biological aspect of ancestor; ISS sequence or structural similarity

The meiotic cell cycle process in which physical connections are formed between telomeric heterochromatin and the nuclear envelope, facilitating bouquet formation.

Genes annotated directly (1):
- terb2 (telomere repeat binding bouquet formation protein 2): involved in, ISS; IBA

Identifier: GO:0070197
Parent terms: is a chromosome attachment to the nuclear envelope; is a meiotic cell cycle process; part of meiotic telomere tethering at nuclear periphery
